Organism: Homo sapiens
Source: miEAA, miRPathDB GO Molecular function mature

microRNAs (4):
hsa-miR-133b, hsa-miR-34a-5p, hsa-miR-582-5p, hsa-miR-92a-2-5p

microRNA set: cysteine-type endopeptidase activity involved in apoptotic signaling pathway
